SPATS1 (Homo sapiens): relations recorded in MSigDB transcription factor motif sets

SPATS1 has its expression controlled by ESRRA; GATA1; TAL1; TCF12; TCF3; TFAP4.